GO term: regulation of cardiac muscle tissue development
Species: Homo sapiens
Database: Gene Ontology annotations
Description: Any process that modulates the frequency, rate or extent of cardiac muscle tissue development.
Identifier: GO:0055024
Synonyms: regulation of heart muscle development
Parent terms: is a regulation of striated muscle tissue development
Regulates: regulates cardiac muscle tissue development
Child terms with annotated genes: negative regulation of cardiac muscle tissue development (2)
Aspect: biological process
Evidence codes: IEA electronic annotation

Genes annotated directly (1):
- JPH2 (junctophilin 2): involved in, IEA

Further genes annotated to more specific terms (2):
FGF8 FGF3
